# hemolytic anemia

Organism: Caenorhabditis elegans
Source: Alliance of Genome Resources disease annotations
Evidence codes: IEA electronic annotation

A normocytic anemia that is characterized by the rate of descruction of red blood cells exceeding the rate than they can be made.

Associated genes (8):
- F38B2.4 (Adenylate kinase isoenzyme 1): implicated via orthology, IEA based on AK1 (Hsa)
- gcs-1 (Glutamate--cysteine ligase): implicated via orthology, IEA based on GCLC (Hsa)
- gpx-3 (Glutathione peroxidase 3): implicated via orthology, IEA based on GPX1 (Hsa)
- gspd-1 (Glucose-6-phosphate 1-dehydrogenase): implicated via orthology, IEA based on g6pd (Dre)
- hap-1 (Inosine triphosphate pyrophosphatase): implicated via orthology, IEA based on ITPA (Hsa)
- pgk-1 (putative phosphoglycerate kinase): implicated via orthology, IEA based on PGK1 (Hsa)
- rhr-1 (Ammonium transporter AmtB-like domain-containing protein): implicated via orthology, IEA based on RHAG (Hsa)
- rhr-2 (Ammonium transporter AmtB-like domain-containing protein): implicated via orthology, IEA based on RHAG (Hsa)

Further genes annotated to more specific terms (100):
- abts-1 (Anion exchange protein)
- abts-2 (Bicarbonate transporter-like transmembrane domain-containing protein)
- abts-3 (Bicarbonate transporter-like transmembrane domain-containing protein)
- abts-4 (Anion exchange protein)
- add-1 (Adducin-related protein 1;Class II aldolase/adducin N-terminal domain-containing protein)
- add-2 (Adducin-related protein 2;Class II aldolase/adducin N-terminal domain-containing protein)
- aman-2 (Alpha-mannosidase)
- bcl-11 (C2H2-type domain-containing protein)
- C16D9.6 (N-acetylgalactosaminide beta-1,3-galactosyltransferase)
- cat-4 (GTP cyclohydrolase 1)
- cyk-1 (WAPL domain-containing protein)
- cyk-4 (Rac GTPase-activating protein 1)
- cyp-23A1 (CYtochrome P450 family)
- cyp-33A1 (CYtochrome P450 family)
- cyp-33B1 (CYtochrome P450 family)
- cyp-33C1 (CYtochrome P450 family)
- cyp-33C11 (CYtochrome P450 family)
- cyp-33C12 (CYtochrome P450 family)
- cyp-33C2 (CYtochrome P450 family)
- cyp-33C3 (CYtochrome P450 family)
- cyp-33C4 (CYtochrome P450 family)
- cyp-33C5 (CYtochrome P450 family)
- cyp-33C6 (CYtochrome P450 family)
- cyp-33C7 (CYtochrome P450 family)
- cyp-33C8 (CYtochrome P450 family)
- cyp-33C9 (CYtochrome P450 family)
- cyp-33D1 (CYtochrome P450 family)
- cyp-33D3 (CYtochrome P450 family)
- cyp-33E1 (CYtochrome P450 family)
- cyp-33E2 (CYtochrome P450 family)
- cyp-34A1 (CYtochrome P450 family)
- cyp-34A10 (CYtochrome P450 family)
- cyp-34A2 (CYtochrome P450 family)
- cyp-34A5 (CYtochrome P450 family)
- cyp-34A6 (CYtochrome P450 family)
- cyp-34A7 (CYtochrome P450 family)
- cyp-34A8 (CYtochrome P450 family)
- cyp-34A9 (CYtochrome P450 family)
- cyp-35A1 (CYtochrome P450 family)
- cyp-35A2 (CYtochrome P450 family)
- cyp-35A3 (CYtochrome P450 family)
- cyp-35A4 (CYtochrome P450 family)
- cyp-35A5 (CYtochrome P450 family)
- cyp-35B1 (CYtochrome P450 family)
- cyp-35B2 (CYtochrome P450 family)
- cyp-35B3 (CYtochrome P450 family)
- cyp-35C1 (CYtochrome P450 family)
- cyp-35D1 (putative cytochrome P450 cyp-35D1)
- cyp-36A1 (putative cytochrome P450 CYP36A1)
- cytb-5.1 (Cytochrome b5)
- dach-1 (CYtochrome P450 family)
- dhcr-7 (7-dehydrocholesterol reductase)
- elt-1 (GATA-type domain-containing protein;Transcription factor elt-1)
- F25B5.3 (5'-nucleotidase;Putative cytosolic 5'-nucleotidase 3;Transposase)
- frm-1 (Moesin/ezrin/radixin homolog 1)
- glb-14 (Globin domain-containing protein)
- glb-34 (Globin domain-containing protein)
- gpi-1 (Glucose-6-phosphate isomerase)
- gsr-1 (Glutathione reductase, mitochondrial)
- gss-1 (Glutathione synthetase)
- gst-10 (Glutathione S-transferase P 10;glutathione transferase)
- gst-23 (Glutathione S-transferase)
- hbs-1 (Tr-type G domain-containing protein)
- hpo-19 (NADH-cytochrome b5 reductase)
- hxk-2 (Phosphotransferase)
- hxk-3 (Phosphotransferase)
- kcnl-1 (Calmodulin-binding domain-containing protein)
- kcnl-3 (Small conductance calcium-activated potassium channel-like protein 3)
- kcnl-4 (Calmodulin-binding domain-containing protein)
- lpin-1 (LNS2/PITP domain-containing protein)
- mec-6 (Mechanosensory abnormality protein 6)
- mthf-1 (putative methylenetetrahydrofolate reductase (NADPH))
- paf-1 (1-alkyl-2-acetylglycerophosphocholine esterase)
- paf-2 (Platelet-activating factor acetylhydrolase homolog 2)
- pezo-1 (Piezo-type mechanosensitive ion channel component 1)
- piga-1 (PIGA GPI anchor biosynthesis domain-containing protein)
- pigt-1 (Phosphatidylinositol glycan, class T)
- poml-2 (Arylesterase)
- poml-3 (SMP-30/Gluconolactonase/LRE-like region domain-containing protein)
- poml-4 (Arylesterase)
- pyk-1 (Pyruvate kinase)
- pyk-2 (Pyruvate kinase)
- R166.3 (AMMECR1 domain-containing protein)
- scav-1 (SCAVenger receptor (CD36 family) related)
- scav-2 (SCAVenger receptor (CD36 family) related)
- scav-3 (Sensory neuron membrane protein 2)
- scav-4 (SCAVenger receptor (CD36 family) related)
- scav-5 (SCAVenger receptor (CD36 family) related)
- scav-6 (SCAVenger receptor (CD36 family) related)
- sec-23 (Protein transport protein SEC23)
- spc-1 (Spectrin alpha chain)
- T05H4.4 (NADH-cytochrome b5 reductase)
- tpi-1 (Triosephosphate isomerase)
- trt-1 (Telomerase reverse transcriptase)
- unc-44 (AO66 ankyrin;Ankyrin-2;Trans-sialidase;UNC-44;ZU5 domain-containing protein)
- unc-70 (Spectrin beta chain)
- vab-1 (Ephrin receptor 1)
- W01C8.5 (DM13 domain-containing protein)
- xnp-1 (Transcriptional regulator ATRX homolog)
- zen-4 (Kinesin-like protein)

Identifier: DOID:583
Parent terms: is a normocytic anemia
Child terms with annotated genes: Rh deficiency syndrome (2); hemolytic-uremic syndrome (10); hemoglobinuria (2); congenital hemolytic anemia (100)
